# (R)-2-hydroxyglutarate (NAD+) dehydrogenase activity

Organism: Dictyostelium discoideum
Source: Gene Ontology annotations
Aspect: molecular function
Evidence codes: IEA electronic annotation

Catalysis of the reaction: (R)-2-hydroxyglutarate + NAD+ = 2-oxoglutarate + NADH + H+.

Genes annotated directly (1):
- serA (3-phosphoglycerate dehydrogenase): enables, IEA

Identifier: GO:0120568
Parent terms: is a oxidoreductase activity, acting on the CH-OH group of donors, NAD or NADP as acceptor; is a (R)-2-hydroxyglutarate dehydrogenase activity
